Gas2l3
Mus musculus, miEAA, miRTarBase mature

microRNAs (19):
mmu-miR-466c-3p, mmu-miR-762, mmu-miR-1264-3p, mmu-miR-340-5p, mmu-miR-466p-3p, mmu-miR-493-3p, mmu-miR-138-5p, mmu-miR-3106-5p, mmu-miR-546, mmu-miR-143-3p, mmu-miR-3102-3p, mmu-miR-1188-5p, mmu-miR-466l-3p, mmu-miR-205-5p, mmu-miR-139-5p, mmu-miR-466b-3p, mmu-miR-24-3p, mmu-miR-3077-3p, mmu-miR-3089-5p
